immunodeficiency 51
Homo sapiens, Alliance of Genome Resources disease annotations

A primary immunodeficiency disease characterized by onset of chronic mucocutaneous candidiasis in the first years of life and lack of cellular responses to stimulation with certain IL17 isoforms that has material basis in homozygous or compound heterozygous mutation in the IL17RA gene on chromosome 22q11.1.

Identifier: DOID:0111996
Synonyms: CANDF5; familial candidiasis 5; IMD51
Parent terms: is a autosomal recessive disease; is a chronic mucocutaneous candidiasis; is a primary immunodeficiency disease
Evidence codes: IAGP association of genotype and phenotype

Associated genes (1):
- IL17RA (interleukin 17 receptor A): implicated, IAGP
